Organism: Homo sapiens
Source: Enrichr library CORUM
Set type: subunits of a protein complex or assembly
Resource: http://mips.helmholtz-muenchen.de/genre/proj/corum/

Genes (9):
HIRA, HAT1, NASP, ASF1B, ASF1A, IPO4, RBBP4, H3-3B, H4C16

Gene list: Histone H3.3 complex (human)
